Organism: Xenopus laevis
Source: Alliance of Genome Resources disease annotations
Evidence codes: IEA electronic annotation

Associated genes (2):
- tsfm.L (Ts translation elongation factor, mitochondrial L homeolog): implicated via orthology, IEA based on TSFM (Hsa)
- tsfm.S (Ts translation elongation factor, mitochondrial S homeolog): implicated via orthology, IEA based on TSFM (Hsa)

Disease: combined oxidative phosphorylation deficiency 3
A combined oxidative phosphorylation deficiency that has material basis in homozygous or compound heterozygous mutation in the TSFM gene on chromosome 12q14.1.
Identifier: DOID:0111486
Synonyms: concentric cardiomyopathy, hypotonia, and lactic acidosis; COXPD3; encephalomyopathy, respiratory failure, and lactic acidosis; fatal mitochondrial disease due to combined oxidative phosphorylation defect type 3; fatal mitochondrial disease due to COXPD3; TSFM-related condition
Parent terms: is a autosomal recessive disease; is a combined oxidative phosphorylation deficiency; is a lactic acidosis; is a mitochondrial myopathy; is a Muscle Hypotonia
